Gene set: NTM-AS1
Species: Homo sapiens
Database: Enrichr library lncHUB lncRNA Co-Expression
Set type: genes whose expression correlates most with the named gene across public RNA-seq samples
Resource: https://amp.pharm.mssm.edu/lnchub/

Genes (100):
- ABCA2 (ATP binding cassette subfamily A member 2)
- ADARB2 (adenosine deaminase RNA specific B2 (inactive))
- ALDOC (aldolase, fructose-bisphosphate C)
- AMER2 (APC membrane recruitment protein 2)
- ANKS1B (ankyrin repeat and sterile alpha motif domain containing 1B)
- APBB1 (amyloid beta precursor protein binding family B member 1)
- B3GAT1 (beta-1,3-glucuronyltransferase 1)
- CADM4 (cell adhesion molecule 4)
- CARNS1 (carnosine synthase 1)
- CASTOR3P (CASTOR family member 3, pseudogene)
- CDH20 (cadherin 20)
- CERS1 (ceramide synthase 1)
- CHADL (chondroadherin like)
- CLDN11 (claudin 11)
- CLDND1 (claudin domain containing 1)
- CMTM5 (CKLF like MARVEL transmembrane domain containing 5)
- CNDP1 (carnosine dipeptidase 1)
- CNP (2',3'-cyclic nucleotide 3' phosphodiesterase)
- CNTN2 (contactin 2)
- CNTNAP4 (contactin associated protein family member 4)
- CTNND2 (catenin delta 2)
- CYP46A1 (cytochrome P450 family 46 subfamily A member 1)
- DBNDD2 (dysbindin domain containing 2)
- DNAJC6 (DnaJ heat shock protein family (Hsp40) member C6)
- DPYSL2 (dihydropyrimidinase like 2)
- DTNA (dystrobrevin alpha)
- ELAVL3 (ELAV like RNA binding protein 3)
- ENHO (energy homeostasis associated)
- ERMN (ermin)
- FAM107A (family with sequence similarity 107 member A)
- FEZ1 (fasciculation and elongation protein zeta 1)
- FGF1 (fibroblast growth factor 1)
- GDF1 (growth differentiation factor 1)
- GFAP (glial fibrillary acidic protein)
- GNAO1 (G protein subunit alpha o1)
- GPM6B (glycoprotein M6B)
- GPR37 (G protein-coupled receptor 37)
- GPR62 (G protein-coupled receptor 62)
- GPRC5B (G protein-coupled receptor class C group 5 member B)
- GRM3 (glutamate metabotropic receptor 3)
- HAPLN2 (hyaluronan and proteoglycan link protein 2)
- HEPACAM (hepatic and glial cell adhesion molecule)
- HEPN1 (hepatocellular carcinoma, down-regulated 1)
- IL17D (interleukin 17D)
- IQCJ-SCHIP1 (IQCJ-SCHIP1 readthrough)
- IQCK (IQ motif containing K)
- KCNJ10 (potassium inwardly rectifying channel subfamily J member 10)
- KLHL32 (kelch like family member 32)
- LLGL1 (LLGL scribble cell polarity complex component 1)
- LMTK1 (lemur tail kinase 1)
- MAG (myelin associated glycoprotein)
- MAP6D1 (MAP6 domain containing 1)
- MAPK8IP1 (mitogen-activated protein kinase 8 interacting protein 1)
- MBP (myelin basic protein)
- MOBP (myelin associated oligodendrocyte basic protein)
- MOG (myelin oligodendrocyte glycoprotein)
- MTURN (maturin, neural progenitor differentiation regulator homolog)
- MVB12B (multivesicular body subunit 12B)
- NDRG2 (NDRG family member 2)
- NKAIN2 (sodium/potassium transporting ATPase interacting 2)
- NKX6-2 (NK6 homeobox 2)
- NTSR2 (neurotensin receptor 2)
- OMG (oligodendrocyte myelin glycoprotein)
- OPALIN (oligodendrocytic myelin paranodal and inner loop protein)
- OTUD7A (OTU deubiquitinase 7A)
- PACS2 (phosphofurin acidic cluster sorting protein 2)
- PAQR6 (progestin and adipoQ receptor family member 6)
- PCYT1B (phosphate cytidylyltransferase 1B, choline)
- PEX5L (peroxisomal biogenesis factor 5 like)
- PLEKHB1 (pleckstrin homology domain containing B1)
- PLP1 (proteolipid protein 1)
- PPP2R2B (protein phosphatase 2 regulatory subunit Bbeta)
- PRR18 (proline rich 18)
- QKI (QKI, KH domain containing RNA binding)
- RAB41 (RAB41, member RAS oncogene family)
- RTN1 (reticulon 1)
- SCHIP1 (schwannomin interacting protein 1)
- SEC14L5 (SEC14 like lipid binding 5)
- SEPTIN4 (septin 4)
- SEPTIN8 (septin 8)
- SH3GL3 (SH3 domain containing GRB2 like 3, endophilin A3)
- SIRT2 (sirtuin 2)
- SLAIN1 (SLAIN family member 1)
- SLC5A11 (solute carrier family 5 member 11)
- SLCO1A2 (solute carrier organic anion transporter family member 1A2)
- SNN (stannin)
- STMN4 (stathmin 4)
- SYS1-DBNDD2 (SYS1-DBNDD2 readthrough (NMD candidate))
- SYT11 (synaptotagmin 11)
- TMEM144 (transmembrane protein 144)
- TMEM235 (transmembrane protein 235)
- TPPP (tubulin polymerization promoting protein)
- TSC22D4 (TSC22 domain family member 4)
- TTLL7 (tubulin tyrosine ligase like 7)
- TTYH1 (tweety family member 1)
- TTYH2 (tweety family member 2)
- TUBB4A (tubulin beta 4A class IVa)
- VSTM2B (V-set and transmembrane domain containing 2B)
- VXN (vexin)
- ZNF536 (zinc finger protein 536)
